Gene set: Human herpesvirus 3 strain Dumas putative ATPase subunit of terminase
Species: Homo sapiens
Database: Enrichr library Virus-Host PPI P-HIPSTer 2020
Set type: human proteins that interact, or are predicted to interact, with a virus or viral protein
Resource: http://phipster.org/

Genes (13):
BRCA1, CTNNB1, GRB2, SFN, SRC, STAT1, STAT3, YWHAB, YWHAE, YWHAG, YWHAH, YWHAQ, YWHAZ
